Organism: Homo sapiens
Source: DGIdb

Targets (5):
- ATXN2 (ataxin 2): DTC
- EHMT2 (euchromatic histone lysine methyltransferase 2): DTC
- IDH1 (isocitrate dehydrogenase (NADP(+)) 1): DTC
- RAD52 (RAD52 DNA repair protein): DTC
- RAD54L (RAD54 like): DTC

Compound: SJ000114961
